Organism: Homo sapiens
Source: Harmonizome dataset GeneSigDB Published Gene Signatures
Set type: PubMedID
Association: gene-PubMedID associations by PubMedID of publication reporting gene signature
Measurement: association by data aggregation

Genes (23):
- EGF (epidermal growth factor)
- FGF18 (fibroblast growth factor 18)
- FGF7 (fibroblast growth factor 7)
- FGFR2 (fibroblast growth factor receptor 2)
- GDF15 (growth differentiation factor 15)
- HBEGF (heparin binding EGF like growth factor)
- HGF (hepatocyte growth factor)
- IGF1R (insulin like growth factor 1 receptor)
- IGF2BP2 (insulin like growth factor 2 mRNA binding protein 2)
- IGF2BP3 (insulin like growth factor 2 mRNA binding protein 3)
- IGFBP1 (insulin like growth factor binding protein 1)
- IGFBP3 (insulin like growth factor binding protein 3)
- IGFBP5 (insulin like growth factor binding protein 5)
- IGFBP7 (insulin like growth factor binding protein 7)
- MEGF10 (multiple EGF like domains 10)
- MET (MET proto-oncogene, receptor tyrosine kinase)
- PDGFA (platelet derived growth factor subunit A)
- PDGFRA (platelet derived growth factor receptor alpha)
- PROK1 (prokineticin 1)
- TGFA (transforming growth factor alpha)
- TGFB2 (transforming growth factor beta 2)
- TYMP (thymidine phosphorylase)
- VEGFB (vascular endothelial growth factor B)

Set: 20042535-TableS2b
Study: PMID:20042535
Link: http://genesigdb.org/genesigdb/signaturedetail.jsp?signatureId=20042535-TableS2b
